retinitis pigmentosa 45
Mus musculus, Alliance of Genome Resources disease annotations

A retinitis pigmentosa that has material basis in mutation in the CNGB1 gene on chromosome 16q13.

Identifier: DOID:0110402
Synonyms: CNGB1-RELATED CONDITION; CNGB1-RELATED DISORDERS; CNGB1-RELATED RETINOPATHY; RP45
Parent terms: is a autosomal recessive disease; is a retinitis pigmentosa
Evidence codes: IEA electronic annotation

Associated genes (1):
- Cngb1 (cyclic nucleotide gated channel beta 1): implicated via orthology, IEA based on CNGB1 (Hsa)
